Cell type: T helper(Th) cell, Vocal cord, Laryngeal Squamous Cell Carcinoma
Species: Homo sapiens
Database: CellMarker 2.0
Papers: Cellular heterogeneity landscape in laryngeal squamous cell carcinoma. International journal of cancer 2020 (PMID 32638385)
Tissue: Vocal cord
Condition: Laryngeal Squamous Cell Carcinoma

Marker genes (1):
- CXCL13 (C-X-C motif chemokine ligand 13): experiment (PMID 32638385)
